Organism: Danio rerio
Source: Alliance of Genome Resources curated wild-type expression
Aspect: zebrafish anatomy

Genes expressed here (7):
- ahr2 (aryl hydrocarbon receptor 2): (Larval:Day 4, RNA in situ) PMID:12151636; (Larval:Protruding-mouth, RNA in situ) PMID:12151636
- alpl (alkaline phosphatase, biomineralization associated): (Larval:Protruding-mouth, expression assay) PMID:18426981
- cald1b (caldesmon 1b): (Larval:Protruding-mouth, immunohistochemistry) PMID:18980955
- kdr (kinase insert domain receptor (a type III receptor tyrosine kinase)): (Larval:Day 4, RNA in situ) PMID:17698971
- kdrl (kinase insert domain receptor like): (Larval:Day 4, RNA in situ) PMID:17698971
- klf2a (KLF transcription factor 2a): (Larval:Protruding-mouth, RNA in situ) PMID:26506092
- klf2b (KLF transcription factor 2b): (Larval:Protruding-mouth, RNA in situ) PMID:26506092

Structure: subintestinal vein
Vein that drains the vascular plexus of the midgut and hindgut.  At early stages the subintestinal vein (SIV) drains into the PCV and the CCV.  At later stages the SIV drains into the hepatic sinusoid.  The SIV are begin as paired veins.   After 4dpf the remains of the left SIV forms separate segments that empty into the right SIV and eventually merge with the right.  At 3dpf the rostral end of  left SIV begins to form the reticular hepatic sinusoids.  The portion of the left SIV caudal to the hepatic sinusoid forms the hepatic portal vein.
Identifier: ZFA:0005035
Synonyms: SIV; vitelline vein
Parent terms: is a anatomical entity; is a vein; part of trunk vasculature
